Disease: blindness
Species: Homo sapiens
Database: Alliance of Genome Resources disease annotations
Description: An eye disease characterized by a lack or loss of vision.
Identifier: DOID:1432
Synonyms: acquired blindness; amauroses; amaurosis; complete blindness; hysterical blindness; legal blindness
Parent terms: is a eye disease; is a Vision Disorders
Child terms with annotated genes: Norrie disease (2); color blindness (13); Deaf-Blind Disorders (26)
Evidence codes: IAGP association of genotype and phenotype; IDA direct assay; IEA electronic annotation

Associated genes (10):
- AIPL1 (AIP like 1 HSP90 co-chaperone): implicated, IAGP PMID:10873396
- AQP4 (aquaporin 4): implicated, IDA PMID:17702782
- ATP5IF1 (ATP synthase inhibitory factor subunit 1): implicated via orthology, IEA based on atp5if1a (Dre)
- ATP6V0E1 (ATPase H+ transporting V0 subunit e1): implicated via orthology, IEA based on atp6v0e1 (Dre)
- MMP1 (matrix metallopeptidase 1): implicated, IDA PMID:15073384
- MYO15A (myosin XVA): implicated via orthology, IEA based on Myo15a (Rno)
- PNPLA6 (patatin like domain 6, lysophospholipase): implicated via orthology, IEA based on sws (Dme)
- PNPLA7 (patatin like domain 7, lysophospholipase): implicated via orthology, IEA based on sws (Dme)
- SLC7A14 (solute carrier family 7 member 14): implicated via orthology, IEA based on Slc7a14 (Mmu)
- VSX2 (visual system homeobox 2): implicated, IAGP PMID:10932181

Further genes annotated to more specific terms (41):
ATF6, ARSG, WFS1, CNGB3, PDZD7, OPN1MW2, CNGA3, TIMM8A, FZD4, CDH23, SLC4A7, PDE6C, HARS2, TIMM13, OPN1MW3, TIMM8B, CISD2, OPN1MW, PCDH15, MYO7A, OPN1LW, PRPSAP2, TYR, GNAT2, WHRN,
HARS1, USH1G, USH2A, ADGRV1, PRPS1, BDNF, USH1C, PDE6H, PRPSAP1, NDP, MT-ND1, ESPN, PITX2, CLRN1, CIB2, OPN1SW
